Organism: Caenorhabditis elegans
Source: Alliance of Genome Resources disease annotations
Evidence codes: IEA electronic annotation

Associated genes (1):
- sgcb-1 (Beta-sarcoglycan): implicated via orthology, IEA based on SGCB (Hsa), Sgcb (Mmu)

Disease: autosomal recessive limb-girdle muscular dystrophy type 2E
An autosomal recessive limb-girdle muscular dystrophy that has material basis in homozygous or compound heterozygous mutation in the gene encoding beta-sarcoglycan (SGCB) on chromosome 4q12.
Identifier: DOID:0110279
Synonyms: autosomal recessive limb-girdle muscular dystrophy 4; beta-sarcoglycan limb-girdle muscular dystrophy; beta-sarcoglycanopathy; LGMD2E; LGMDR4; limb-girdle muscular dystrophy due to beta-sarcoglycan deficiency
Parent terms: is a autosomal recessive limb-girdle muscular dystrophy
